regulation of focal adhesion assembly
Gallus gallus, Gene Ontology annotations

Any process that modulates the frequency, rate or extent of focal adhesion formation, the establishment and maturation of focal adhesions.

Identifier: GO:0051893
Parent terms: is a regulation of cell-matrix adhesion; is a regulation of cell-substrate junction assembly
Regulates: regulates focal adhesion assembly
Child terms with annotated genes: positive regulation of focal adhesion assembly (16); negative regulation of focal adhesion assembly (13)
Aspect: biological process
Evidence codes: IBA biological aspect of ancestor; IEA electronic annotation; ISS sequence or structural similarity

Genes annotated directly (3):
- EFNA5 (ephrin A5): involved in, IEA; ISS
- MACF1 (microtubule-actin crosslinking factor 1): involved in, IBA; IEA
- EPHA3 (EPH receptor A3): involved in, IEA; ISS

Genes annotated directly: involved in, IEA (7):
PRKCA PEAK1 DUSP3 SLK VCL GREM1 IQSEC1

Further genes annotated to more specific terms (28):
A0A8V1AFM6, ABL1, ANKRD28, ARHGAP6, CAPN2, COL16A1, CUL5, DLC1, DMTN, DUSP22, FAM107A, FERMT2, ITGB1BP1, KDR, MMP2, MYOC, NRP1, PHLDB2, PPM1F, PTEN, PTK2, PTPRJ, RAC1, RCC2, RNF7,
TEK, THY1, VEGFA
